Organism: Homo sapiens
Source: ChEA3 tissue library, other lower GI
Content: genes co-expressed with the factor in samples of this tissue

Co-expressed genes (300):
PDGFD, TFAP2C, RP6-204F4.2, THSD4, PTGFR, FAR2P2, ITGA4, SH3GL2, ELOCP21, OR13C2, NRG1, MBNL2, PDGFC, RP11-561C5.7, RP11-428G5.6, GRIA2, RP11-403B2.10, FGF20, PRELID3BP5, CBX1P4, RP4-733B9.1, LRCH2, ANKRD26P2, PRRX1, OR2L1P,
HOXD10, NR2F2, MOSPD1, OR13D2P, SLC5A8, KIF26B, RP11-1109M24.7, C11orf87, ARHGAP42P1, MKX, SRPX2, SPATA18, PHTF2, RP11-38O23.3, RP11-1378G18.1, WASF3, ANTXR1, SOCS5, PWWP3B, C1QTNF7, PCBP2P3, PEAR1, AC006026.12, ADAM12, MS4A13,
CCBE1, LHX1, PLSCR4, SEMA5A, RP11-652G5.2, CUL4B, GLRB, FAM162B, MTND4P14, FAM171B, ACVR1, RP11-551G24.3, MDFIC, KATNBL1P6, DDR2, RP11-810K23.9, ZKSCAN8P2, FIGN, ERMP1, EDA2R, ZKSCAN8, TRAV35, SPTSSB, EDNRA, ADRA1D,
PDE7B, CLIC4P3, NF1P1, PPM1AP1, C14orf132, MTCO3P39, FOXL2NB, CSMD2, KDELR3, HTR2B, RP5-878I13.2, LYZL1, GLT8D2, MTND3P22, RECK, FNDC3A, TMEM39A, TMEM47, CDX4, ZMAT3, AHRR, HACD4, RP11-111F5.2, SYPL2, TMX4,
CD109, FOXE1, BAG2, RP11-339B21.8, OTULINL, WNT5A, PCDHGB2, DSEL, TEAD1, ASAP1, STS, F3, SRP68P3, FBXL7, PCDHGA9, S1PR3, ZAR1L, NIPAL2, RP11-566K19.5, PCDHGB7, LPCAT2, COX7CP1, PXK, PCDHGA11, PRKCA,
ATMIN, SLC2A10, BICC1, AC171558.1, XPOT, RAB6C, SEPTIN11, GPNMB, RP11-545J16.1, VAX2, CHN1, SYT11, FRMD6, CALU, AGTR2, CCNB1IP1P2, SIX1, SNAI2, LTBP2, PCDHGA7, GOLGA7, AL050303.11, DUSP7, RP11-12L8.2, TBX3,
QPCT, RNF182, THUMPD1P1, JADE3, LYPD6, LRP12, MTMR2, TWSG1, PCDHGB1, ELSPBP1, CERKL, PCDHGA2, LPAR1, OR8R1P, MINAR1, TMEM26, UBASH3B, SPART, RPS12P24, TUSC3, SERINC4, SCN8A, SETD7, FOXJ2, OR2T4,
NAP1L2, MMGT1, TAF9B, UBQLN2, VHLL, AC026954.6, RP11-124D2.1, GLIS1, SPIRE1, KCTD7, RP11-349A22.3, GS1-184P14.2, RP11-792A8.3, RPS29P2, RAB23, CD274, TSPAN5, MASP1, BACE1, AJAP1, IRS1, ANKRD26P1, ITGA8, RP11-96K14.1, WARS1P1,
TTC3, TRIM5, RP11-316J7.4, MAMLD1, AC004057.1, RBM24, PLPPR4, ALDH1L2, GBX2, VN2R10P, LYARP1, LRRC9, PRNP, BDKRB2, RP11-316E14.2, PCDHGA12, ROBO1, MSI2, DCBLD2, EPHA5, CTD-2503O16.1, MEX3B, CTD-2010I16.1, RUNX2, SLCO1B7,
EHD3, DKK3, MTCO3P2, RP11-574M7.2, CACHD1, SEPTIN14P21, CTD-2228K2.2, CDK19, PCDHGA3, INTS8, PCYOX1, EGFR, ANGPT1, PRKXP1, GPR137B, HCN2, MSANTD3, SLC22A15, CD83, NR1D2, PCDHGA4, RP5-981L23.2, SLC35F3, MAML2, PRTFDC1,
FAP, SHROOM2, SFRP1, NTF4, GUCY1A2, PID1, RBFOX2, LOX, MMP16, APBB2, RNF150, RP11-548H18.2, RP11-404K5.2, CTC-571O20.1, OLFML2A, DCTN4, MYO5A, RFX3, CDK2AP1, CAP2, PCDHA3, IRX2-DT, SPOCK1, ITGAV, NALF1,
MTATP6P11, RHBDD1, STX2, ATP5PBP5, RP11-598P20.3, LINC02693, CREB5, SHC3, TNKS, CTD-2228K2.1, PLBD2, PDE8B, TSPYL5, ECEL1P2, LL0XNC01-220B11.1, GSK3B, AC069257.6, AC136352.3, UBLCP1, SMARCA1, CPNE8, MAP2, RP11-91P24.3, VEZF1, BPGM

Transcription factor: HOXA13 (homeobox A13)
